Organism: Homo sapiens
Source: miEAA, Cellular miRNAome Highly expressed mature

microRNAs (11):
- hsa-let-7a-5p
- hsa-miR-100-5p
- hsa-miR-125b-5p
- hsa-miR-127-3p
- hsa-miR-181a-5p
- hsa-miR-191-5p
- hsa-miR-22-3p
- hsa-miR-222-3p
- hsa-miR-423-3p
- hsa-miR-92a-3p
- hsa-miR-99b-5p

microRNA set: Highly expressed in Annulus fibrosus cell
